Organism: Rattus norvegicus
Source: miRDB v6.0
Method: targets predicted by MirTarget, scored from 50 to 100; a score above 80 is most likely real

Predicted targets, score 80 to 90 (21):
Api5 Has2 Zfp709l1 Rab9a Chn1 Tmco1 Snrpf Ror1 Nsdhl Enpp2 Fam227a Plscr4 Capn2 Fam91a1 Mtf1 Rpp30 Pon1 Cry2 Pacsin1 Atp2a2 Triqk

Predicted targets, score 90 to 100 (5):
Aqp4, Arid4a, Nrxn1, Ostm1, Tank

microRNA: rno-miR-6316
